Organism: Canis lupus familiaris
Source: Gene Ontology annotations
Aspect: molecular function
Evidence codes: IEA electronic annotation

Genes annotated directly: enables, IEA (5):
- PXDNL (peroxidasin like)
- LPO
- PXDN (peroxidasin)
- EPX (eosinophil peroxidase)
- MPO (myeloperoxidase)

GO term: lactoperoxidase activity
Catalysis of the reaction: 2 a phenolic donor + H2O2 = 2 a phenolic radical donor + 2 H2O.
Identifier: GO:0140825
Parent terms: is a peroxidase activity
